Organism: Homo sapiens
Source: Enrichr library PheWeb 2019
Set type: genes mapped to variants associated with a trait
Resource: http://pheweb.sph.umich.edu/

Genes (14):
- ANAPC5 (anaphase promoting complex subunit 5)
- BARHL2 (BarH like homeobox 2)
- CMKLR1 (chemerin chemokine-like receptor 1)
- CNTNAP5 (contactin associated protein family member 5)
- FERD3L (Fer3 like bHLH transcription factor)
- GPRIN3 (GPRIN family member 3)
- KLHL6 (kelch like family member 6)
- KRTAP21-3 (keratin associated protein 21-3)
- LRRC32 (leucine rich repeat containing 32)
- PLD5 (phospholipase D family member 5)
- PRR27 (proline rich 27)
- SMIM12 (small integral membrane protein 12)
- TMEM174 (transmembrane protein 174)
- XRCC4 (X-ray repair cross complementing 4)

Gene list: Secondary malignant neoplasm of liver
